Set: Secondary hypertension
Species: Homo sapiens
Database: Enrichr library DisGeNET
Set type: genes associated with a disease
Resource: https://www.disgenet.org

Genes (11):
SGK1, ATP1A1, NOTCH1, KCNJ5, MYH9, AGT, ATP2B3, RAPGEF5, APOL1, REN, MIR27B
